Transcription factor: dcp-66 (Transcription factor dcp-66)
Species: Caenorhabditis elegans
Database: TFLink, small-scale evidence

Targets (1):
- pgp-12 (P-GlycoProtein related): inferred by curator [ORegAnno]; PMID 16159881, 26578589
